GO term: protein localization to photoreceptor outer segment
Species: Mus musculus
Database: Gene Ontology annotations
Description: A process in which a protein is transported to, or maintained in, a location within a photoreceptor outer segment.
Identifier: GO:1903546
Synonyms: protein localisation in photoreceptor outer segment; protein localisation to photoreceptor outer segment; protein localization in photoreceptor outer segment
Parent terms: is a protein localization to non-motile cilium
Aspect: biological process
Evidence codes: IBA biological aspect of ancestor; IDA direct assay; IEA electronic annotation; IMP mutant phenotype; ISO sequence orthology

Genes annotated directly (7):
- Rom1 (rod outer segment membrane protein 1): acts upstream of or within, IDA (has input Prph2) PMID:28053051; IMP (has input Prph2) PMID:28053051
- Spata7 (spermatogenesis associated 7): involved in, IMP PMID:25398945
- Bbs4 (Bardet-Biedl syndrome 4): acts upstream of or within, IMP PMID:18022666; IMP PMID:21444805
- Tub (TUB bipartite transcription factor): acts upstream of or within, IMP (occurs in retina; has input Opn1mw) PMID:23351594; IMP (occurs in retina; has input Rho) PMID:23351594; IMP (occurs in retina; has input Opn1sw) PMID:23351594
- Pcare (photoreceptor cilium actin regulator): acts upstream of or within, IMP PMID:25616964 | involved in, IBA
- Tulp1 (TUB like protein 1): acts upstream of or within, IMP PMID:11481257; IMP PMID:21867699; IMP PMID:22183407; IMP PMID:24664738
- Zdhhc3 (zinc finger, DHHC domain containing 3): involved in, IEA; ISO (transports or maintains localization of PR:000049785) PMID:27613864
